Set: GAMG CENTRAL NERVOUS SYSTEM
Species: Homo sapiens
Database: Enrichr library Cancer Cell Line Encyclopedia
Set type: genes highly expressed in a cancer cell line relative to other lines
Resource: https://portals.broadinstitute.org/ccle/home

Genes (43):
SLC14A1, CXCL5, ADAMTS18, NAA11, LOC100506272, TCEAL7, KCTD4, ZNF354C, LOC541472, PCDHGA11, HUS1, DNAH11, IQSEC2, CXorf58, IL6, FLJ31104, SOD2, IRAK2, FLJ37201, SMPX, CSF3, SLC26A8, SNX12, SPATA4, IL31RA,
CHM, TCF21, KCNJ15, FLOT1, HTN3, ZC3H11D, ANKRD30B, TRIM55, CSF2, DPH6, AKNAD1, OTUB2, SLAIN2, SLC39A14, IL36B, LOC100505668, LRRN3, LOC283050
